GO0051000 positive regulation of nitric oxide synthase activity
Rattus norvegicus, miEAA, miRWalk GO mature

microRNAs (3):
- rno-miR-455-5p
- rno-miR-125a-5p
- rno-miR-125a-3p
